Disease: autosomal recessive craniometaphyseal dysplasia
Species: Rattus norvegicus
Database: Alliance of Genome Resources disease annotations
Description: A craniometaphyseal dysplasia that has material basis in homozygous mutation in the GJA1 gene on chromosome 6q22.
Identifier: DOID:0080802
Synonyms: CMDR; craniometaphyseal dysplasia, autosomal recessive type
Parent terms: is a autosomal recessive disease; is a craniometaphyseal dysplasia; is a Crouzon syndrome
Evidence codes: IEA electronic annotation

Associated genes (1):
- Gja1 (gap junction protein, alpha 1): implicated via orthology, IEA based on GJA1 (Hsa), Gja1 (Mmu)
